# starch grain

Organism: Arabidopsis thaliana
Source: Gene Ontology annotations
Aspect: cellular component
Evidence codes: IBA biological aspect of ancestor; IDA direct assay

Plant storage body for amylose and amylopectin, 1-100um in diameter. Also contains small amounts of enzymes, amino acids, lipids and nucleic acids. The shape of the grain varies widely amongst species, but is often spherical or disk-shaped.

Genes annotated directly (3):
- AT1G42430 (inactive purple acid phosphatase-like protein): located in, IDA PMID:27207856; IDA PMID:29681129; IDA PMID:34367195
- AT3G55760 (uncharacterized protein): located in, IDA PMID:17631522; IDA PMID:27207856
- LSF1 (uncharacterized protein): is active in, IBA | located in, IDA PMID:20018601

Further genes annotated to more specific terms (5):
AT2G28060 AT5G39790 GBSS1 ISA3 SNF4

Identifier: GO:0043036
Synonyms: starch granule
Parent terms: is a cellular anatomical structure; part of plastid
Child terms with annotated genes: chloroplast starch grain (6)
